Gene set: positive regulation of chemotaxis
Species: Homo sapiens
Database: Harmonizome dataset GO Biological Process Annotations 2015
Description: Any process that activates or increases the frequency, rate or extent of the directed movement of a motile cell or organism in response to a specific chemical concentration gradient. (Gene Ontology, GO_0050921)
Link: http://amigo.geneontology.org/amigo/term/GO:0050921
Set type: biological process

Genes (104):
- PRKD2 (protein kinase D2)
- PDGFRB (platelet derived growth factor receptor beta)
- S1PR1 (sphingosine-1-phosphate receptor 1)
- ADAM10 (ADAM metallopeptidase domain 10)
- CREB3 (cAMP responsive element binding protein 3)
- F2RL1 (F2R like trypsin receptor 1)
- EDNRA (endothelin receptor type A)
- IL4 (interleukin 4)
- CXCL8 (C-X-C motif chemokine ligand 8)
- PRKD1 (protein kinase D1)
- CCL2 (C-C motif chemokine ligand 2)
- NRP1 (neuropilin 1)
- CXCL11 (C-X-C motif chemokine ligand 11)
- SCG2 (secretogranin II)
- TIRAP (TIR domain containing adaptor protein)
- FGF16 (fibroblast growth factor 16)
- CXCR2 (C-X-C motif chemokine receptor 2)
- IL16 (interleukin 16)
- S100A7 (S100 calcium binding protein A7)
- PPBP (pro-platelet basic protein)
- CCL3 (C-C motif chemokine ligand 3)
- CXCL3 (C-X-C motif chemokine ligand 3)
- CCL5 (C-C motif chemokine ligand 5)
- SLIT2 (slit guidance ligand 2)
- SERPINE1 (serpin family E member 1)
- TMEM102 (transmembrane protein 102)
- S100A14 (S100 calcium binding protein A14)
- THBS4 (thrombospondin 4)
- HSPB1 (heat shock protein family B (small) member 1)
- IL23A (interleukin 23 subunit alpha)
- THBS1 (thrombospondin 1)
- CXCL12 (C-X-C motif chemokine ligand 12)
- PDGFB (platelet derived growth factor subunit B)
- CXCL2 (C-X-C motif chemokine ligand 2)
- CXCL5 (C-X-C motif chemokine ligand 5)
- CAMK1D (calcium/calmodulin dependent protein kinase ID)
- NTRK3 (neurotrophic receptor tyrosine kinase 3)
- SMAD3 (SMAD family member 3)
- CDH13 (cadherin 13)
- PTPRJ (protein tyrosine phosphatase receptor type J)
- SEMA5A (semaphorin 5A)
- F3 (coagulation factor III, tissue factor)
- RAC2 (Rac family small GTPase 2)
- AGER (advanced glycosylation end-product specific receptor)
- STX4 (syntaxin 4)
- LPAR1 (lysophosphatidic acid receptor 1)
- XCL1 (X-C motif chemokine ligand 1)
- CXCL10 (C-X-C motif chemokine ligand 10)
- DSCAM (DS cell adhesion molecule)
- STX3 (syntaxin 3)
- MET (MET proto-oncogene, receptor tyrosine kinase)
- EDN1 (endothelin 1)
- CCL21 (C-C motif chemokine ligand 21)
- EDN2 (endothelin 2)
- ZNF580 (zinc finger protein 580)
- TNFSF14 (TNF superfamily member 14)
- MEGF8 (multiple EGF like domains 8)
- LBP (lipopolysaccharide binding protein)
- ADAM17 (ADAM metallopeptidase domain 17)
- ARTN (artemin)
- CCL19 (C-C motif chemokine ligand 19)
- CCR2 (C-C motif chemokine receptor 2)
- CCR4 (C-C motif chemokine receptor 4)
- C5 (complement C5)
- NCKAP1L (NCK associated protein 1 like)
- WNT5A (Wnt family member 5A)
- CCL7 (C-C motif chemokine ligand 7)
- FGF2 (fibroblast growth factor 2)
- KDR (kinase insert domain receptor)
- PF4V1 (platelet factor 4 variant 1)
- CXCL6 (C-X-C motif chemokine ligand 6)
- C1QBP (complement C1q binding protein)
- CD74 (CD74 molecule)
- TGFB1 (transforming growth factor beta 1)
- IL6 (interleukin 6)
- VEGFC (vascular endothelial growth factor C)
- AIF1 (allograft inflammatory factor 1)
- F7 (coagulation factor VII)
- RARRES2 (retinoic acid receptor responder 2)
- GAS6 (growth arrest specific 6)
- NTF3 (neurotrophin 3)
- CCR1 (C-C motif chemokine receptor 1)
- EDN3 (endothelin 3)
- CXCL9 (C-X-C motif chemokine ligand 9)
- PRKCA (protein kinase C alpha)
- PPM1F (protein phosphatase, Mg2+/Mn2+ dependent 1F)
- CALR (calreticulin)
- ITGA2 (integrin subunit alpha 2)
- CMKLR1 (chemerin chemokine-like receptor 1)
- FGF10 (fibroblast growth factor 10)
- PTK2B (protein tyrosine kinase 2 beta)
- BMPR2 (bone morphogenetic protein receptor type 2)
- CCR7 (C-C motif chemokine receptor 7)
- VEGFA (vascular endothelial growth factor A)
- PF4 (platelet factor 4)
- CXCL1 (C-X-C motif chemokine ligand 1)
- RAC1 (Rac family small GTPase 1)
- FGF18 (fibroblast growth factor 18)
- IL6R (interleukin 6 receptor)
- C3AR1 (complement C3a receptor 1)
- CXCL13 (C-X-C motif chemokine ligand 13)
- VEGFD (vascular endothelial growth factor D)
- AZU1 (azurocidin 1)
- PLA2G7 (phospholipase A2 group VII)
